PFOCR Pathway Figure Associations 2023
Organism: Homo sapiens
Source: Harmonizome

BRAF, EGF, EGFR, MTOR, PDK1, PTEN (PMC2912609__F2; Currently available therapies targeting EGFR signaling pathway (Pathway Figure Optical Character Recognition, ))
PC, PEMT, PSD (PMC2789789__F6; Scheme of the biosynthesis pathways for PC, PE, and PS in human P (Pathway Figure Optical Character Recognition, ))
MTOR, RHEB, SOCS3, TNF, TSC2 (PMC2814543__F4; Nutrient sensing and inflammation in metabolic diseases (Pathway Figure Optical Character Recognition, ))
FADD, IRAK1, MYD88, TLR4 (PMC3173057__F11; Schematic view of the proposed HSP60-TLR4 signaling in response to myocardial ischemia (Pathway Figure Optical Character Recognition, ))
PFN1, PFN2, PFN3, PFN4, VASP, WASF1 (PMC2938833__F3; Pfn gene neighborhood and its interacting pathway (Pathway Figure Optical Character Recognition, ))
EGFR, JAK2, SRC (PMC138773__F1; EGFR transactivation by GPCRs and cytokine receptors (Pathway Figure Optical Character Recognition, ))
AKR1C1, AKR1C2, AKR1C4, CYP2A13 (PMC2663408__F15; The Aldo-Keto Reductase Superfamily and its Role in Drug Metabolism and Detoxification (Pathway Figure Optical Character Recognition, ))
CALR, DNAJB9, TRAF2, UNK (PMC3163776__F3; IRE1Alpha-XBP1 pathway in glucose homeostasis (Pathway Figure Optical Character Recognition, ))
AHR, ARNT, CPZ, CYP1A1, EBP, TRPV1 (PMC3230808__F7; Regulation of CYP1A1 by capsaicin in Hepa-1c1c7 cells (Pathway Figure Optical Character Recognition, ))
FASN, MTOR, STK11, TSC2 (PMC2965861__F1; The AMPK pathway in relation to various molecules (Pathway Figure Optical Character Recognition, ))
FBXL2, SKP1, UBC (PMC3133224__F9; Molecular interplay between FBXL2, its substrate CCTA, and CaM controls phosphatidylcholine (PC) synthesis (Pathway Figure Optical Character Recognition, ))
BAD, FLII, FOXO3, PDK1, SGK3 (PMC3089033__F8; Diagram of the proposed cell survival signaling pathway in ER+ breast cancer cells with PI3KCA mutations and low phosphorylated Akt (Pathway Figure Optical Character Recognition, ))
AR, SHH, SMO (PMC2964899__F3; Molecular events associated with the repressive effect induced by PTCH1 receptor on the SMO activity and the activation of the Hh signaling pathway mediated by the SHH protein in the primary cilium (Pathway Figure Optical Character Recognition, ))
IGF1, IRS1, IRS2 (PMC2613061__F1; IGFs in the peripheral nervous system (Pathway Figure Optical Character Recognition, ))
IRF3, MYD88, TLR4 (PMC1195968__F1; RSV binding and triggering of cellular responses (Pathway Figure Optical Character Recognition, ))
SNX1, SNX6, VPS29 (PMC3031466__F10; A PtdIns(3)P-mediated signaling pathway that drives the degradation of apoptotic cells (Pathway Figure Optical Character Recognition, ))
CDS1, DMC1, MUS81, RAD51, SWI5 (PMC2633398__F9; An epistatic pathway and genetic model for replication slowing in fission yeast (Pathway Figure Optical Character Recognition, ))
ATF4, BAD, EEF2, GRB2, L1CAM, SRF (PMC2987346__F2; RSK signaling pathway (Pathway Figure Optical Character Recognition, ))
EGF, EGFR, GRB2, MMP1, RAF1, SP1 (PMC2706609__F1; ERK1/2 pathway in airway epithelial cell responses to cigarette smoke (Pathway Figure Optical Character Recognition, ))
FGF2, HGF, IGF1, IL6, MIF (PMC2829627__F2; Tumor-associated angiogenesis is sustained through stromal microenvironment crosstalk (Pathway Figure Optical Character Recognition, ))
AR, BAD, POTEH (PMC2566525__F8; Schematic view of part of the IGF-1 and integrin signaling pathway genes transcribed by hNCC (Pathway Figure Optical Character Recognition, ))
CD4, GRB2, LAT, LCK, PLCG1 (PMC2947835__F2; Membrane proximal intracellular signals at the IS versus the HIV VS (Pathway Figure Optical Character Recognition, ))
CHIA, CP, NAGA (PMC155392__F3; Predicted pathways for degradation, transport, and metabolism of chitin by M (Pathway Figure Optical Character Recognition, ))
C6, DAD1, LOX (PMC139153__F1; Biosynthetic Pathway of JA.DAD1, the lipolytic enzyme, had long been sought and was identified in this study (Pathway Figure Optical Character Recognition, ))
APC, FRAT1, LRP5, LRP6, TBP, WIF1 (PMC183833__F2; Canonical Wnt/Beta-catenin pathway (Pathway Figure Optical Character Recognition, ))
APC, LRP5, LRP6 (PMC1397816__F1; Inhibition of canonical Wnt signalling pathway in the absence of Wnt signals (Pathway Figure Optical Character Recognition, ))
ATF4, BAX, BCL2, BID, MCL1 (PMC3078187__F1; Signaling Cell Death from the Endoplasmic Reticulum Stress Response (Pathway Figure Optical Character Recognition, ))
CFL1, HMX1, SIT1, TRA (PMC3165008__F1; An iron homeostasis regulatory circuit with reciprocal roles in Candida albicans commensalism and pathogenesis (Pathway Figure Optical Character Recognition, ))
CAD, CASP3, NDUFA1, NDUFB3 (PMC2922838__F2; Gene expression profiling in whole blood of patients with coronary artery disease (Pathway Figure Optical Character Recognition, ))
TAB2, TAB3, TANK, TBK1, TRAF6 (PMC3193242__F7; The cross-talk between IKK family members in the MyD88 signaling pathway (Pathway Figure Optical Character Recognition, ))
